omega-hydroxydecanoate dehydrogenase activity
Homo sapiens, Gene Ontology annotations

Catalysis of the reaction: 10-hydroxydecanoate + NAD+ = 10-oxodecanoate + H+ + NADH.

Identifier: GO:0050153
Synonyms: w-hydroxydecanoate dehydrogenase activity
Parent terms: is a oxidoreductase activity, acting on the CH-OH group of donors, NAD or NADP as acceptor
Aspect: molecular function
Evidence codes: EXP inferred from experiment; IEA electronic annotation

Genes annotated directly (1):
- ADH7 (alcohol dehydrogenase 7 (class IV), mu or sigma polypeptide): enables, EXP PMID:9600267; IEA
